microRNA set: Ankrd52
Species: Mus musculus
Database: miEAA, miRTarBase mature

microRNAs (7):
mmu-let-7b-5p, mmu-miR-1264-3p, mmu-miR-24-3p, mmu-miR-301b-3p, mmu-miR-30e-5p, mmu-miR-425-5p, mmu-miR-543-3p
